Compound: Ezetimibe
Species: Homo sapiens
Database: DSigDB
Evidence: PubChem bioassay activity

Targets (3):
- NPSR1 (neuropeptide S receptor 1): Potency 5.0119 uM
- PPARG (peroxisome proliferator activated receptor gamma)
- CACNA1H (calcium voltage-gated channel subunit alpha1 H)
